# Abnormality of amino acid metabolism

Organism: Homo sapiens
Source: DisGeNET, all sources
Class: Finding

Score 0.1 to 0.3 (8):
AGA CBS ERCC2 ERCC3 ERCC4 ERCC5 TAT SLC30A10

UMLS: C1328440
